GO term: vacuolar proton-transporting V-type ATPase, V1 domain
Species: Caenorhabditis elegans
Database: Gene Ontology annotations
Description: The V1 domain of a proton-transporting V-type ATPase found in the vacuolar membrane.
Identifier: GO:0000221
Synonyms: vacuolar hydrogen ion-transporting ATPase V1 domain
Parent terms: is a proton-transporting V-type ATPase, V1 domain; part of vacuolar proton-transporting V-type ATPase complex
Aspect: cellular component
Evidence codes: IBA biological aspect of ancestor; IEA electronic annotation

Genes annotated directly (2):
- vha-18 (putative V-type proton ATPase subunit H 1): part of, IEA; IBA
- vha-15 (putative V-type proton ATPase subunit H 2): part of, IEA; IBA

Genes annotated directly: part of, IBA (6):
- vha-12 (V-type proton ATPase subunit B 1)
- spe-5 (V-type proton ATPase subunit B 2)
- vha-8 (V-type proton ATPase subunit E)
- vha-11 (V-type proton ATPase subunit C)
- vha-13 (V-type proton ATPase catalytic subunit A)
- vha-10 (putative V-type proton ATPase subunit G)
